Factor: PHF6 (PHD finger protein 6) (part 2 of 2)
Species: Homo sapiens
Database: GTRD 20.06
Method: at least one ChIP-seq meta-cluster of the factor in the promoter, -1000 to +100 bp from the transcription start site

Bound genes, continued:
KCTD5 KCTD6 KCTD9 KDELR1 KDM1A KDM2B KDM3A KDM3B KDM4B KDM4D KDM5B KDM6A KDM8 KDSR KDSR-DT KEAP1 KGD4 KHDRBS1 KHK KHSRP KIAA0232 KIAA0319L KIAA0513 KIAA0753 KIAA0930
KIAA1143 KIAA1328 KIAA1549 KIAA1958 KICS2 KIF15 KIF16B KIF17 KIF18B KIF1B KIF21A KIF22 KIF26A KIF26B KIF27 KIF2A KIF2C KIF3A KIF3C KIF9 KIFBP KLC1 KLC2 KLF10 KLF14
KLF16 KLF2 KLF2-DT KLF6 KLHDC10 KLHDC2 KLHDC4 KLHL17 KLHL18 KLHL2 KLHL21 KLHL22 KLHL25 KLHL27 KLHL35 KLHL36 KLHL5 KLHL7 KLLN KMT2A KMT5A KNOP1 KNSTRN KPNA1 KPNA2
KRABD2 KRAS KREMEN1 KRT10 KRT10-AS1 KRTAP16-1 KRTCAP2 KSR1 KSR2 KTN1 KTN1-AS1 L3HYPDH LACTB LACTB2-AS1 LAMP1 LAMP3 LAMTOR1 LANCL2 LAP3 LAPTM4A LARP1B LARP4B LARP6 LASP1 LATS1
LATS2 LCA5L LCMT1 LCMT1-AS1 LCOR LCORL LDB1 LEMD1 LEMD2 LEP LEPR LEPROT LEPROTL1 LETM1 LGALSL LGR4 LHPP LIAS LIAT1 LIFR LIFR-AS1 LIG3 LIG4 LIMD1 LIMS1
LIN37 LIN52 LIN7B LIN7C LINC00173 LINC00240 LINC00327 LINC00466 LINC00471 LINC00680 LINC00910 LINC01089 LINC01115 LINC01159 LINC01315 LINC01508 LINC01547 LINC01569 LINC01600 LINC01607 LINC01664 LINC01686 LINC01806 LINC01962 LINC01970
LINC01979 LINC02166 LINC02352 LINC02356 LINC02361 LINC02453 LINC02482 LINC02684 LINC02693 LINC02722 LINC02762 LINC02980 LINC02981 LINC03014 LINC03015 LINC03051 LINC03052 LINC03100 LINC03143 LIPT1 LIPT2 LIPT2-AS1 LMAN1 LMF2 LMNA
LMNB2 LMNTD2 LMO4 LMO7 LMO7-AS1 LNX2 LOC100505942 LOC100507250 LOC100652758 LOC101927702 LOC101927993 LOC101928053 LOC101929408 LOC101929536 LOC101929609 LOC101929657 LOC102723324 LOC105369147 LOC105369728 LOC105370103 LOC105371062 LOC105371430 LOC105372253 LOC105372705 LOC105374780
LOC105374796 LOC107984643 LOC107984948 LOC107986277 LOC122526780 LOC124900193 LOC124900339 LOC124900362 LOC124900430 LOC124902280 LOC124903670 LOC124904411 LOC124904522 LOC124904544 LOC124904642 LOC124904695 LOC124904890 LOC124907725 LOC124907890 LOC127814295 LOC283683 LOC730098 LOC780529 LONP1 LOXL1-AS1
LPCAT3 LPCAT4 LPGAT1 LPGAT1-AS1 LPIN2 LPP-AS2 LRATD2 LRBA LRFN2 LRFN4 LRGUK LRIG1 LRP2BP LRP3 LRP4-AS1 LRP5 LRP5L LRP8 LRR1 LRRC1 LRRC23 LRRC27 LRRC36 LRRC37A5P LRRC40
LRRC41 LRRC42 LRRC46 LRRC51 LRRC58 LRRC7 LRRC75A LRRC8B LRRC8D LRRFIP2 LRWD1 LSM1 LSM14A LSM2 LSM3 LSM5 LSM7 LSM8 LSP1 LSS LTAP1 LTBP2 LTBP4 LUC7L LUC7L2
LYPLA1 LYRM4 LYRM9 LYSET LYSMD2 LZIC LZTR1 LZTS1 MACIR MACROH2A1 MAD2L2 MADCAM1 MADD MAEL MAFB MAFF MAGEF1 MAGI3 MAGOHB MAK16 MALT1 MALT1-AS1 MAML1 MAML3 MAN1A2
MAN1C1 MAN2A2 MAN2B1 MAN2C1 MANF MANSC1 MAP1LC3B MAP2 MAP2K1 MAP2K4 MAP2K5 MAP2K5-DT MAP2K7 MAP3K1 MAP3K10 MAP3K11 MAP3K20 MAP3K3 MAP3K4 MAP3K9 MAP3K9-DT MAP4 MAP4K2 MAP4K4 MAP6D1
MAP7D1 MAPDA MAPK1 MAPK12 MAPK4 MAPK6 MAPK6-DT MAPK8 MAPK9 MAPK9-DT MAPKAPK3 MAPKAPK5 MAPKAPK5-AS1 MAPRE2 MAPT MAPT-IT1 MARCHF10 MARCHF2 MARCHF3 MARCHF6 MARCHF6-DT MARCHF7 MARF1 MARK2 MARK3
MARK4 MARS1 MARVELD1 MAST1 MAT2A MATCAP2 MATN1-AS1 MATR3 MAZ MBD1 MBD2 MBD3 MBD3L1 MBD4 MBD5 MBLAC2 MBNL1 MBOAT1 MBOAT7 MBP MBTPS1 MC5R MCCC1 MCF2L MCF2L2
MCL1 MCM2 MCM3AP-AS1 MCM4 MCM6 MCM8-AS1 MCM9 MCMBP MCOLN1 MCPH1 MCPH1-DT MCRIP1 MCRIP2 MCU MCUB MCUR1 MDFI MDGA1 MDH2 MDM2 MDM4 MECP2 MED11 MED12L MED13
MED13L MED15 MED16 MED17 MED23 MED25 MED26 MED29 MED30 MEF2A MEF2C-AS2 MEGF10 MEGF9 MEIS1 MELTF MEMO1 MEPCE MERTK MESD MESP1 METAP1 METAP1D Metazoa_SRP METRN METRNL
METTL17 METTL18 METTL21A METTL25 METTL25B METTL26 METTL27 METTL4 METTL5 METTL8 METTL9 MEX3A MEX3D MFN2 MFSD6 MGA MGAT1 MGAT4A MGAT5 MGAT5B MGME1 MGMT MHENCR MIA2 MIA2-AS1
MIA3 MICAL1 MICAL2 MICAL3 MICALL1 MICALL2 MICOS10-DT MICOS13 MICU2 MIDEAS MIDEAS-AS1 MIEF2 MIF4GD MIF4GD-DT MIGA2 MILIP MIMS1 MIMS2 MINDY2 MINDY2-DT MINK1 MINPP1 MIOS MIR1302-3 MIR153-1
MIR1538 MIR193A MIR3181 MIR3659HG MIR3678 MIR3912 MIR3936HG MIR4434 MIR4479 MIR4519 MIR4522 MIR4530 MIR4727 MIR4733 MIR4757 MIR4787 MIR5091 MIR5188 MIR548AL MIR5680 MIR5695 MIR6089 MIR6090 MIR638 MIR6780B
MIR6853 MIR760 MIR762HG MIR8067 MIRLET7I MIS12 MIS18A MISO1 MISP3 MKI67 MKKS MKNK2 MKRN1 MKRN3 MLEC MLF2 MLLT1 MLLT10 MLLT3 MLNR MLST8 MLXIP MLYCD MMAB MMP14
MMP25 MMS19 MNAT1 MND1 MNS1 MNT MNX1 MOB1B MOB4 MOCS2 MOCS2-DT MOGS MOK MON2 MORC3 MORN1 MORN5 MOSPD3 MPC1 MPC2 MPG MPHOSPH6 MPHOSPH9 MPI MPLKIP
MPND MPP3 MPPE1 MPST MPZ MRFAP1L2 MRGBP MRM1 MRM2 MRPL10 MRPL11 MRPL19 MRPL20 MRPL3 MRPL33 MRPL38 MRPL39 MRPL4 MRPL40 MRPL43 MRPL44 MRPL51 MRPL54 MRPL58 MRPL9
MRPS15 MRPS16 MRPS18B MRPS2 MRPS27 MRPS31 MRPS34 MRPS5 MRPS6 MRPS7 MRRF MSH3 MSH5 MSH5-SAPCD1 MSI2 MSL1 MSL2 MSMO1 MSRB1 MSTO1 MT-ND6 MT-RNR1 MT-RNR2 MT-TE MT-TF
MT-TT MT-TV MT2A MTA1 MTA1-DT MTA3 MTCL1 MTCL2 MTCO3P12 MTDH MTERF3 MTERF4 MTF1 MTFP1 MTG1 MTG2 MTHFD1L MTHFD2 MTHFD2L MTHFR MTMR10 MTNAP1 MTPAP MTRES1 MTRFR
MVB12A MVB12B MVK MX2 MYB MYBBP1A MYBL2 MYC MYCBP MYCBPAP MYCL MYD88 MYG1 MYH9-DT MYL11 MYL6 MYL6B-AS1 MYLIP MYLK MYO19 MYO1B MYO1C MYO1D MYO5A MYO9A
MYOZ3 MYPOP MYRF MYRIP MZT2B N4BP2 NAA10 NAA15 NAA16 NAA25 NAA38 NAA50P2 NAB1 NAB2 NABP1 NACAD NACC1 NADK NADK2 NAE1 NAGPA NAGPA-AS1 NAIF1 NANOS1 NANS
NAP1L1 NAP1L4 NAPEPLD NAPRT NARF NARF-AS2 NAT14 NAT9 NBN NBPF3 NCALD NCAM1-AS2 NCAM2 NCAPD2 NCAPD3 NCAPG NCBP1 NCBP2 NCBP2AS2 NCBP3 NCDN NCK2 NCKAP1 NCLN NCOA1
NCOA3 NCOA5 NCOA7 NCOR2 NCSTN NDC80 NDE1 NDEL1 NDFIP1 NDFIP2 NDFIP2-AS1 NDOR1 NDRG4 NDST1 NDST2 NDST3 NDUFA10 NDUFA2 NDUFA8 NDUFAB1 NDUFAF6 NDUFB1 NDUFB2 NDUFB2-AS1 NDUFB6
NDUFB7 NDUFC1 NDUFV1 NDUFV1-DT NDUFV2-AS1 NECTIN1 NECTIN3 NEDD1 NEDD4 NEDD4L NEGR1 NEIL2 NEIL3 NEK3 NEK4 NEK5 NEK6 NELFA NELFB NELFCD NELL1 NEMP2 NEMP2-DT NEURL2 NF1
NF2 NFAT5 NFATC2 NFATC2IP NFATC3 NFE2L2 NFIA NFIB NFIC NFKB1 NFKB2 NFKBIA NFKBIB NFRKB NFX1 NFXL1 NFYA NFYB NFYC NGDN NGFR NGLY1 NGRN NHSL3 NIN
NINJ1 NINJ2-AS1 NIP7 NIPSNAP2 NISCH NIT1 NIT2 NKAIN4 NKD1 NKIRAS1 NKIRAS2 NKTR NLN NLRX1 NME1 NME1-NME2 NME2 NME4 NME6 NMNAT1 NMRAL1 NMT1 NNT NOAZFP NOB1
NOC4L NOCT NOL10 NOL11 NOL4L NOL7 NOL9 NOLC1 NOM1 NOP56 NORAD NOS1AP NOTUM NOVA1 NOVA1-DT NPAS3 NPAT NPC1 NPEPPS NPHP1 NPHP4 NPIPB2 NPL NPLOC4 NPM1
NPM3 NPPC NPRL2 NPRL3 NR1D1 NR1D2 NR1H3 NR2C1 NR2C2AP NR2F1 NR2F2 NR2F6 NR3C1 NR4A1 NR4A3 NRAS NRBP1 NRDC NRDE2 NREP NRG2 NRIP1 NRIP3 NRIP3-DT NRSN2-AS1
NSA2 NSD1 NSD2 NSFL1C NSL1 NSMCE1 NSMCE1-DT NSMCE2 NSMCE3 NSMCE4A NSUN3 NSUN5 NT5C2 NT5C3B NT5DC2 NT5DC3 NT5M NTAN1 NTHL1 NTMT1 NTPCR NUB1 NUBP2 NUCLEOLIN NUDC
NUDCD3 NUDT1 NUDT14 NUDT17 NUDT18 NUDT21 NUDT4 NUDT8 NUF2 NUMA1 NUMBL NUP107 NUP160 NUP37 NUP42 NUP43 NUP54 NUP58 NUP62 NUP93 NUP93-DT NUSAP1 NUTF2 NYAP1 OAF
OARD1 OAT OAZ3 OCIAD2 ODAD3 ODC1 ODF2 OGDHL OGFOD3 OGFR OIP5 OIP5-AS1 OLFM2 OMA1 OPRL1 OR7E14P ORAI1 ORAI2 ORC2 ORC5 ORC6 ORMDL1 OSBPL10 OSBPL1A OSBPL5
OSBPL8 OSBPL9 OSCP1 OSER1 OSER1-DT OSGEPL1 OSGEPL1-AS1 OSR2 OST4 OSTC OTUB2 OTUD1 OTUD7A OTULIN OTULIN-DT OXA1L OXA1L-DT OXSR1 P2RX6 P3H1 P3H3 P4HB PA2G4 PABIR1 PABPC4
PABPN1 PACS1 PACSIN2 PACSIN3 PADI2 PAF1 PAFAH1B1 PAFAH1B2 PAICS PAIP1 PAIP2 PAK1 PALS1 PALS2 PANK2 PANK3 PANO1 PAPSS1 PAQR3 PAQR4 PAQR8 PAQR9 PAQR9-AS1 PARD3B PARD6A
PARD6B PARD6G PARK7 PARM1 PARP1 PARP10 PARP12 PARP14 PARP2 PARP4 PARP6 PARP8 PARP9 PARPBP PASK PATZ1 PAWRP1 PAXBP1-AS1 PBRM1 PBX4 PC PCBD2 PCBP1 PCBP1-AS1 PCBP2
PCBP3 PCBP4 PCCB PCDH9 PCGF1 PCGF5 PCID2 PCIF1 PCK2 PCM1 PCMT1 PCMTD1 PCMTD2 PCNA PCNX1 PCNX2 PCNX3 PCNX4 PCNX4-DT PCSK4 PCTP PCYT2 PDAP1 PDCD1 PDCD2
PDCD5 PDCD6IP PDCD6IPP2 PDCL3 PDE2A PDE2A-AS1 PDE3B PDE7A PDHB PDHX PDIA3 PDIA4 PDIA5 PDIA6 PDIK1L PDK1 PDPK1 PDRG1 PDS5A PDSS1 PDXDC1 PDXDC2P PDXDC2P-NPIPB14P PDXK PDXP
PDXP-DT PDZD8 PEDS1 PEDS1-UBE2V1 PELI2 PELI3 PELO-AS1 PELP1 PELP1-DT PER2 PER3 PET117 PEX2 PEX3 PEX5 PEX5L PEX6 PFAS PFDN2 PFDN4 PFKFB2 PFKFB3 PFKFB3-AS1 PFKL PFKM
PFN2 PGAM1 PGAP6 PGBD1 PGBD2 PGBD4 PGD PGLS PGLS-DT PGM2 PGM2L1 PGP PGS1 PHC1 PHF10 PHF12 PHF14 PHF19 PHF20L1 PHF21A PHF21B PHF3 PHF5A PHF7 PHKB
PHKG2 PHLDA1 PHLDA3 PHLPP1 PHLPP2 PHRF1 PHTF2 PHYKPL PI4K2B PI4KA PIAS2 PIAS3 PIAS4 PICALM PIDD1 PIERCE1 PIF1 PIGH PIGP PIGQ PIGV PIGW PIGX PIGZ PIK3AP1
PIK3C2B PIK3CA PIK3CA-DT PIK3CB PIK3CD PIK3CD-AS2 PIK3R1 PIK3R2 PIK3R4 PIKFYVE PIMREG PINX1 PIP4K2A PIP4K2B PIP5K1B PIP5K1C PIPOX PITHD1 PITPNA PITPNC1 PITPNM2 PIWIL4 PIWIL4-AS1 PJVK PKD1
PKD1P6 PKD2L2 PKMYT1 PKN2 PKP4 PLA2G4C PLA2G4E-AS1 PLAG1 PLAGL1 PLAGL2 PLCD3 PLCG1 PLCG1-AS1 PLCL1 PLCXD2 PLD2 PLD3 PLD6 PLEC PLEKHA5 PLEKHA7 PLEKHA8 PLEKHB2 PLEKHG2 PLEKHG5
PLEKHJ1 PLEKHM2 PLEKHM3 PLEKHO1 PLEKHO2 PLK3 PLK4 PLPP4 PLPPR2 PLXDC1 PLXNB1 PLXNB2 PLXND1 PMEL PMPCA PMS1 PNKD PNMA1 PNO1 PNPLA2 PNPLA3 PNRC1 PNRC1-DT POC1A PODXL
POFUT1 POFUT3 POGLUT1 POGLUT2 POLA2 POLB POLD1 POLD2 POLD3 POLD4 POLE3 POLG POLG-DT POLH POLK POLM POLR1B POLR1E POLR2C POLR2E POLR2H POLR2M POLR3A POLR3C POLR3E
POLR3F POLR3G POLR3K POMGNT1 POMGNT2 POMK POMT1 POMT2 POP1 POP4 POP5 POPDC1 POPDC1-AS1 POR POU2F2 POU2F3 POU3F1 POU6F1 PPA1 PPARD PPAT PPCDC PPCS PPFIA3 PPHLN1
PPID PPIL6 PPIP5K2 PPM1A PPM1D PPM1F PPM1H PPM1J PPM1L PPM1M PPP1CA PPP1CB PPP1CC PPP1R10 PPP1R13B PPP1R13B-DT PPP1R15A PPP1R16B PPP1R2 PPP1R3B PPP1R7 PPP1R8 PPP2R1A PPP2R2A PPP2R2D
PPP2R3B PPP2R5C PPP3CA PPP3CA-DT PPP3CC PPP3R1 PPP4C PPP4R1 PPP4R2 PPP5C PPP5D1P PPP6R1 PPP6R2 PPT2 PRAME PRAME-AS PRDM11 PRDM2 PRDM4 PRDX1 PREB PRELID1 PRELID3B PREP PREPL
PREX2 PRICKLE1 PRIM1 PRKAA1 PRKAB2 PRKACA PRKACB PRKAG2 PRKAR1A PRKAR2A PRKAR2A-AS1 PRKAR2B PRKCA PRKCB PRKCE PRKCQ PRKCQ-AS1 PRKCSH PRKCZ PRKDC PRKRA PRMT2IP PRMT5 PRMT5-DT PROS1
PROSER1 PRPF18 PRPF19 PRPF31 PRPF4 PRPF40B PRPH PRPSAP1 PRR3 PRR36 PRR7 PRRC1 PRRC2B PRRT1 PRRT4 PRSS27 PRTFDC1 PRTG PRXL2A PSAP PSCA PSD PSIP1 PSMA1 PSMA3
PSMA4 PSMA7 PSMB10 PSMB9 PSMC2 PSMD11 PSMD12 PSMD3 PSMD5 PSMD6 PSMD7 PSME4 PSMF1 PSMG1 PSMG2 PSMG3 PSMG3-AS1 PSPH PTAR1 PTBP3 PTDSS1 PTDSS2 PTEN PTGES2 PTGES2-DT
PTK6 PTOV1 PTOV1-AS1 PTP4A2 PTP4A3 PTPDC1 PTPN11 PTPN18 PTPN2 PTPN21 PTPN23 PTPN23-DT PTPN4 PTPRA PTPRD PTPRD-DT PTPRS PTPRU PTRH1 PTRHD1 PUDP PURA PURB PURG PUS7L
PUSL1 PWWP2A PWWP3A PXDN PXK PXN PXN-AS1 PXT1 PXYLP1 PYCR1 PYGO1 QARS1 QDPR QRICH1 QSER1 QSOX1 QTMAN R3HCC1 R3HDM2 R3HDM2-DT R3HDM4 RAB10 RAB11B RAB11B-AS1 RAB11FIP1
RAB11FIP3 RAB11FIP4 RAB11FIP5 RAB12 RAB15 RAB18 RAB1B RAB22A RAB23 RAB24 RAB27A RAB28 RAB31 RAB33B RAB35 RAB35-AS1 RAB37 RAB3IP RAB3IP-DT RAB40C RAB43 RAB4B RAB5A RAB5B RAB5IF
RAB6A RAB6B RAB7A RAB8A RAB8B RABEP1 RABEP2 RABGAP1L RABGAP1L-DT RABGGTA RABL2A RABL2B RABL6 RAC3 RAD1 RAD17 RAD23A RAD50 RAD51D RAD54L RAD9A RAD9B RAET1K RAF1 RAG1
RAI1 RALA RALBP1 RALGAPA2 RALGAPB RALGDS RALGPS1 RANBP1 RANBP3 RANBP3-DT RANBP9 RAP1GAP2 RAP2B RAPGEF1 RAPGEF2 RAPGEF5 RAPGEF6 RAPH1 RASA2 RASD1 RASD2 RASGEF1A RASGEF1B RASGEF1C RASGRP2
RASIP1 RASL10B RASL11B RASSF3 RASSF3-AS1 RASSF7 RAVER1 RAVER2 RB1CC1 RBBP4 RBBP8 RBCK1 RBFA RBFOX2 RBIS RBKS RBL1 RBL2 RBM11 RBM12 RBM15 RBM17 RBM18 RBM38 RBM4
RBM42 RBM6 RBMS1 RBPJ RBPMS2 RBSN RBX1 RC3H1 RC3H1-DT RCAN1 RCC2 RCCD1 RCE1 RCN1 RCOR3 RDH10 RDH11 RDM1 RDX REEP1 REEP2 REEP4 REEP6 REL REL-DT
RELA RELB RELT REPIN1 REPS1 RER1 RERG RESF1 RETREG1 RETREG2 RETREG3 REV1 REV3L REXO1 RFC1 RFFL RFK RFT1 RFWD3 RFX1 RFX2 RFX3 RFX7 RFXANK RGCC
RGL2 RGMA RGPD8 RGS19 RGS5 RGS9 RGS9BP RHBDD2 RHBDD3 RHBDF2 RHNO1 RHOBTB2 RHOBTB2-AS1 RHOBTB3 RHOC RHOF RHOG RHOQ RHOT1 RHOT2 RHPN1 RHPN1-AS1 RIC1 RIC8A RICTOR
RIDA RIF1 RIMKLA RIMOC1 RING1 RINL RIOK1 RIOK2 RLF RLIG1 RMC1 RMI1 RMND1 RMND5A RMND5B RN7SL521P RN7SL764P RN7SL832P RNA5S12 RNA5SP146 RNA5SP155 RNA5SP242 RNA5SP243 RNA5SP74 RNASE4
RNASEH1 RNASEH1-DT RND2 RNF103 RNF103-CHMP3 RNF114 RNF115 RNF123 RNF126 RNF13 RNF130 RNF138 RNF14 RNF141 RNF144A RNF146 RNF152 RNF157-AS1 RNF167 RNF170 RNF187 RNF19A RNF19B RNF213-AS1 RNF220
RNF227 RNF24 RNF25 RNF32 RNF32-DT RNF34 RNF38 RNF6 RNFT2 RNGTT RNH1 RNMT RNPEP RNPS1 RNU11 RNU12 RNU6-1047P RNU6-2 RNU6-9 RNVU1-27 RO60 ROBO1 ROBO3 ROCK2 ROGDI
ROM1 RP9 RPA1 RPAP3 RPGRIP1 RPH3AL RPL10A RPL11 RPL13 RPL13AP3 RPL13P5 RPL15 RPL22 RPL23AP5 RPL23AP7 RPL23AP82 RPL26 RPL35 RPL35P10 RPL36 RPL5 RPL6 RPL7 RPL7L1 RPL9
RPLP0 RPN1 RPP38-DT RPRD1A RPRD1B RPRD2 RPRML RPS11 RPS16 RPS20 RPS21 RPS21-DT RPS23 RPS29 RPS3 RPS4X RPS4XP16 RPS6KA1 RPS6KA4 RPS6KA5 RPS6KB1 RPS6KB2 RPUSD1 RRAGC-DT RRAS2
RRM1 RRM2B RRN3 RRP1 RRP12 RRP15 RRP36 RRP8 RSAD1 RSAD2 RSBN1L RSL1D1 RSRP1 RTKN2 RTL10 RTN3 RTN4R RTN4RL2 RUBCN RUFY1 RUFY2 RUNX2 RUNX3 RUSC2 RUVBL1
RWDD1 RWDD3 RWDD3-DT RWDD4 RYK S100A10 S100PBP S1PR1 S1PR2 SAC3D1 SACK1D SALL2 SAMD13 SAMD4B SAMD8 SAMM50 SAMTOR SANBR SAP18 SAP30L SAP30L-AS1 SAR1A SARDH SARS2 SATB1
SAXO1 SAYSD1 SBF2 SBK1 SBNO1 SBNO1-AS1 SCAANT1 SCAF4 SCAF8 SCAMP1 SCAMP1-AS1 SCAMP2 SCAMP3 SCARB1 SCARNA13 SCARNA17 SCFD1 SCLT1 SCLY SCML1 SCN1B SCN8A SCNN1G SCO2 SCP2
SCRT1 SCUBE2 SCYL1 SDAD1P1 SDCBP SDE2 SDF4 SDHAF2 SDHAF3 SDHAF4 SDHAP1 SDHAP3 SDHAP4 SDHD SDK1 SDK2 SEC14L2 SEC22A SEC22C SEC23B SEC24B SEC24D SEC31A SEC61A1 SEC61A2
SEC61B SEC61G SEC61G-DT SEC62 SECISBP2 SEH1L SEL1L3 SELENOI SELENOM SELENOOLP SELENOS SELENOT SELENOW SEMA3F SEMA4D SEMA4F SEMA7A SENP1 SENP3 SENP8 SEPTIN11 SEPTIN2 SEPTIN3 SEPTIN4 SEPTIN5
SEPTIN7P9 SEPTIN8 SEPTIN9 SERGEF SERINC5 SERP1 SERPINE2 SERTAD1 SERTAD2 SESN1 SESTD1 SET SETD1B SETD2 SETD4 SETD5 SETMAR SETX SEZ6 SEZ6L2 SF1 SF3A1 SF3A2 SF3B2 SF3B3
SF3B6 SFI1 SFMBT1 SFRP5 SFT2D2 SFT2D3 SFTA2 SFXN1 SFXN5 SGK3 SGMS1 SGO2 SGPP1 SGSM2 SGTB SH2B1 SH2D6 SH2D7 SH3BGR SH3BGRL3 SH3BP5 SH3GL1 SH3GL2 SH3GL3 SH3GLB1
SH3GLB2 SH3KBP1 SH3PXD2B SH3TC1 SH3YL1 SHCBP1 SHISA5 SHLD2 SHMT1 SHMT2 SHOC2 SIGIRR SIGMAR1 SIKE1 SIL1 SIMC1 SINHCAF SIPA1 SIPA1L1 SIRAL2 SIRT1 SIRT2 SIRT5 SIRT7 SKI
SKIDA1 SKIL SKP1 SLBP SLC10A7 SLC11A2 SLC12A5 SLC12A5-AS1 SLC12A6 SLC12A9 SLC12A9-AS1 SLC16A1 SLC16A10 SLC16A3 SLC16A6 SLC16A7 SLC17A7 SLC1A4 SLC20A2 SLC22A23 SLC22A31 SLC22A5 SLC23A1 SLC24A1 SLC25A1
SLC25A10 SLC25A11 SLC25A12 SLC25A15 SLC25A22 SLC25A23 SLC25A24 SLC25A25 SLC25A28 SLC25A29 SLC25A3 SLC25A32 SLC25A33 SLC25A36 SLC25A39 SLC25A4 SLC25A40 SLC26A6 SLC27A4 SLC29A2 SLC2A11 SLC2A4 SLC2A6 SLC2A8 SLC30A1
SLC30A4 SLC30A5 SLC30A7 SLC33A1 SLC33A2 SLC35A2 SLC35A4 SLC35B1 SLC35C1 SLC35D1 SLC35E4 SLC35F5 SLC37A1 SLC38A12 SLC38A4-AS1 SLC38A5 SLC38A6 SLC38A9 SLC39A10 SLC39A13 SLC39A14 SLC3A2 SLC41A2 SLC41A3 SLC41A3-AS1
SLC43A1 SLC43A3 SLC44A1 SLC46A3 SLC48A1 SLC4A11 SLC4A1AP SLC4A2 SLC4A4 SLC4A7 SLC4A8 SLC4A8-AS1 SLC50A1 SLC5A3 SLC66A1 SLC66A2 SLC67A2 SLC6A6 SLC75A1 SLC7A5 SLC7A5P1 SLC9A1 SLC9A3-OT1 SLC9A7 SLC9D1
SLCO3A1 SLF2 SLFN11 SLK SLMAP SLTM SLX4 SLX9 SMAD1 SMAD2 SMAD4 SMAD7 SMAGP SMAP1 SMAP2 SMARCA4 SMARCC1 SMARCC2 SMARCD1 SMARCD2 SMARCD3 SMC3 SMC5 SMC6 SMCO4
SMDT1 SMG1P3 SMG1P5 SMG5 SMG6 SMG7 SMG7-AS1 SMIM12 SMIM14 SMIM14-DT SMIM15 SMIM19 SMIM2-AS1 SMKR1 SMNDC1 SMO SMPD2 SMPD4 SMTN SMUG1 SMURF2 SMYD2 SMYD3 SMYD4 SMYD5
SNAI3 SNAI3-AS1 SNAP29 SNAP47 SNAPC3 SNAPC4 SNED1 SNHG1 SNHG10 SNHG17 SNHG19 SNHG4 SNHG5 SNORA48 SNORA57 SNORD115-39 SNORD15A SNORD25 SNORD26 SNORD27 SNORD46 SNORD54 SNORD55 SNORD60 SNRK
SNRNP200 SNRNP25 SNRNP70 SNRPA1 SNRPA1-DT SNRPE SNRPG SNTB2 SNX11 SNX18 SNX19 SNX24 SNX25 SNX27 SNX29 SNX3 SNX30 SNX30-DT SNX33 SNX5 SNX6 SNX8 SOAT1 SOCS3 SOCS4
SOCS7 SOD2 SORT1 SOS2 SOX12 SP3 SPAG4 SPATA2 SPATA20 SPATA7 SPATS2 SPC25 SPCS1 SPCS3-AS1 SPECC1 SPECC1-DT SPECC1L SPECC1L-ADORA2A SPEN SPESP1 SPG21 SPHK1 SPIDR SPINDOC SPIRE1
SPIRE2 SPMIP4 SPNS2 SPPL2B SPRED1 SPRING1 SPRTN SPRY2 SPSB3 SPSB4 SPTBN4 SPTSSA SRCAP SRCAP-AS1 SRCIN1 SRD5A3 SRF SRFBP1 SRGAP3 SRI SRM SRPRA SRR SRRD SRRM1
SRRM3 SRSF1 SRSF10 SRSF11 SRSF4 SRSF5 SS18L1 SS18L2 SSBP2 SSBP3 SSC4D SSH1 SSH2 SSNA1 SSR3 SSRP1 SSU72 SSU72-AS1 ST18 ST20 ST20-MTHFS ST3GAL2 ST3GAL4 ST3GAL5 ST6GALNAC6
ST7-OT4 ST8SIA6 STAG1 STAG1-DT STAG3L5P STAM-DT STAMBPL1 STAP2 STARD10 STARD4 STARD7 STAT1 STAT4-AS1 STAT5B STAU1 STAU2 STIM1 STIM2 STIMATE STIMATE-MUSTN1 STIP1 STK16 STK17A STK17B STK24
STK25 STK32C STK35 STK36 STK38L STMN1 STMN3 STMP1 STOM STOML2 STON2 STRBP STRIP2 STT3B STX10 STX12 STX16 STX17 STX1A STX1B STX4 STXBP1 STYXL1 SUB1 SUCLA2
SUCLA2-AS1 SUCLG1 SUCO SUFU SUGCT SUGP2 SUMO2 SUN1 SUPT20H SUPT3H SUPT4H1 SUPT5H SUPT7L SUPV3L1 SURF6 SUSD3 SUSD6 SUV39H2 SYCE2 SYMPK SYNCRIP SYNE2 SYNGAP1 SYNGR2 SYNJ1
SYNM SYNPO SYPL1 SYT3 SYT7 SYTL1 SYTL2 SZRD1 TAB2 TACC3 TADA1 TADA2A TADA2B TADA3 TAF10 TAF15 TAF1B TAF1C TAF1D TAF3 TAF4 TAF4B TAF6 TAF6L TAF8
TAF9 TAFA2 TAMALIN TANGO2 TAOK1 TAOK2 TARBP2 TARDBP TARS1 TAS1R1 TASOR TAT-AS1 TATDN2 TATDN3 TAX1BP1 TBC1D10B TBC1D13 TBC1D14 TBC1D17 TBC1D19 TBC1D2 TBC1D20 TBC1D22A TBC1D2B TBC1D5
TBC1D8 TBC1D8-AS1 TBC1D9 TBC1D9B TBCEL TBCK TBL3 TBX6 TBXAS1 TCF12 TCF19 TCF20 TCF24 TCF25 TCF3 TCF7 TCF7L1 TCF7L2 TCFL5 TCHP TCOF1 TCP11L1 TDP1 TDP2 TDRD7
TEAD3 TEAD4 TECPR1 TEF TELO2 TEP1 TERF2 TERT TESC TESK1 TEX22 TEX261 TEX264 TEX38 TEX9 TF TFB2M TFDP1 TFEB TFG TFIP11 TFIP11-DT TFPT TGIF2 TGIF2-RAB5IF
TGS1 THAP11 THAP2 THAP8 THBS1 THOC1 THOC6 THOP1 THSD4 THUMPD1 THUMPD3 THUMPD3-AS1 TIAL1 TIAM1 TIAM1-AS1 TICAM1 TIGAR TIGD2 TIGD5 TIGD6 TIMM13 TIMM17A TIMM21 TIMM22 TIMM29
TIMM44 TIMM8B TIMMDC1 TIPE1 TIPIN TIPRL TK2 TLCD3B TLCD4 TLCD4-RWDD3 TLCD5 TLDC2 TLE2 TLE3 TLK1 TLK2 TLN1 TLR5 TM4SF19-AS1 TM6SF1 TM9SF3 TM9SF4 TMA16 TMBIM6 TMCO4
TMED1 TMED9 TMEM101 TMEM106B TMEM106C TMEM121 TMEM121B TMEM123 TMEM123-DT TMEM127 TMEM128 TMEM129 TMEM131 TMEM131L TMEM132A TMEM132B TMEM141 TMEM145 TMEM147 TMEM147-AS1 TMEM14A TMEM14C TMEM151B TMEM158 TMEM168
TMEM170A TMEM170B TMEM175 TMEM177 TMEM18 TMEM18-DT TMEM182 TMEM203 TMEM219 TMEM223 TMEM237 TMEM242 TMEM245 TMEM248 TMEM25 TMEM253 TMEM259 TMEM260 TMEM263 TMEM263-DT TMEM267 TMEM268 TMEM272 TMEM30A-DT TMEM38B
TMEM39A TMEM39B TMEM41B TMEM44 TMEM50B TMEM52 TMEM54 TMEM60 TMEM68 TMEM70 TMEM74B TMEM79 TMEM80 TMEM86A TMEM9B TMOD2 TMPOP2 TMPPE TMTC2 TMX2 TMX2-CTNND1 TMX4 TNFAIP1 TNFAIP3 TNFRSF10A
TNFRSF10A-DT TNFRSF11B TNIK TNIP1 TNIP2 TNK2 TNKS2-DT TNNI2 TNPO2 TNRC6A TNRC6B TNRC6C TNS2 TNS2-AS1 TOB2 TOLLIP TOLLIP-DT TOMM22 TOMM34 TONSL TOP3B TOP6BL TOPBP1 TOR1AIP1 TOR2A
TOX-DT TP53 TP53BP2 TP53I11 TP53INP2 TP53RK TPCN1 TPD52 TPGS2 TPI1 TPM1 TPM2 TPM3 TPPP TPRA1 TPRG1L TPST2 TPTEP1 TRABD TRABD2B TRADD TRAF2 TRAF3 TRAF3IP2-AS1 TRAF5
TRAF6 TRAF7 TRAM1 TRAM2 TRAM2-AS1 TRAPPC10 TRAPPC11 TRAPPC12 TRAPPC3 TRAPPC5 TRAPPC6B TRAPPC9 TRCR1 TRDMT1 TRIB2 TRIB3 TRIM11 TRIM24 TRIM26 TRIM3 TRIM33 TRIM37 TRIM39 TRIM44 TRIM46
TRIM52 TRIM65 TRIM8 TRIOBP TRIP12 TRIP13 TRMT1 TRMT2A TRMT44 TRMT5 TRMT61A TRMU TRNAU1AP TRNP1 TROAP TRPC1 TRPC4AP TRPM1 TRPM2 TRUB2 TSC2 TSEN15 TSEN2 TSEN34 TSGA10
TSLIG1 TSLIG3C TSN TSNARE1 TSPAN10 TSPAN15 TSPAN2 TSPAN3 TSPAN9 TSPYL1 TSR1 TSSK3 TST TSTD2 TTBK2 TTC16 TTC19 TTC28 TTC29 TTC3 TTC32 TTC33 TTC36-AS1 TTC39A TTC39B
TTC4 TTC7B TTC8 TTC9-DT TTC9C TTF2 TTI1 TTK TTL TTLL1 TTLL11 TTLL12 TTLL6 TTPAL TTYH3 TUBA3FP TUBA4A TUBB2A TUBB4B TUBD1 TUBG1 TUBG2 TUBGCP2 TUBGCP3 TUBGCP4
TUBGCP6 TULP3 TUSC2 TUT1 TUT4 TUT7 TWF2-DT TWNK TWSG1 TWSG1-DT TXLNA TXNDC11 TXNDC15 TXNDC16 TXNDC17 TXNDC5 TXNDC9 TXNL4A TXNRD2 TXNRD3 TYMS TYRO3 U2SURP U2SURP-AS1 U47924.2
UAP1 UBA2 UBA52 UBAC1 UBAC2 UBAC2-AS1 UBAP2L UBC UBE2B UBE2D2 UBE2D3 UBE2D4 UBE2E3 UBE2F UBE2F-SCLY UBE2G1 UBE2G2 UBE2K UBE2L5 UBE2N UBE2O UBE2R2 UBE2V1 UBE2V2 UBE2W
UBE3B UBE3C UBL5 UBL7 UBL7-DT UBLCP1 UBOX5 UBP1 UBQLN1-AS1 UBR1 UBR3 UBR4 UBTD1 UBXN4 UBXN7 UCHL5 UCK1 UCKL1 UCP2 UFD1-AS1 UFSP2 UGDH UGDH-AS1 UGGT1 UGP2
UHMK1 UHRF1 UHRF2 UIMC1 UMPS UNC119B UNC13B UNC45A UNC50 UNC5A UNC5B UNC79 UNC93B1 UNKL UPF1 UPF3A UPP1 UQCC4 UQCC5 UQCC6 UQCR11 UQCRC1 UQCRFS1-DT URAHP URB1
URGCP UROD USB1 USF3 USHBP1 USP12 USP13 USP14 USP15 USP18 USP19 USP20 USP22 USP24 USP25 USP28 USP3 USP3-AS1 USP31 USP34 USP34-DT USP35 USP36 USP37 USP39
USP4 USP42 USP43 USP46-DT USP47 USP6NL USP7 USPL1 UTP18 UTP4 VAMP5 VAMP8 VANGL1 VAPA VAPB VARS1 VARS2 VASH1 VAT1 VAV1 VAV2 VAV3 VCF1 VCL VCP
VDAC1 VDAC2 VDAC3 VEGFB VEPH1 VEZF1 VGLL4 VIRMA VIRMA-DT VKORC1 VKORC1L1 VOPP1 VPS13A VPS13C VPS13D VPS18 VPS26A VPS26B VPS26C VPS28 VPS29 VPS35 VPS36 VPS37B VPS37C
VPS37D VPS45 VPS4A VPS4B VPS51 VPS54 VPS72 VPS9D1 VRK1 VRK3 VRTN VSIG10 VSIG10L VSTM4 VTI1A VWA8 VWA8-AS1 WAPL WAPL-DT WASF2 WASF3 WASHC5 WASL WASL-DT WBP1
WDHD1 WDR1 WDR11 WDR11-DT WDR17 WDR20 WDR24 WDR37 WDR45B WDR48 WDR5 WDR53 WDR54 WDR59 WDR62 WDR70 WDR73 WDR77 WDR81 WDR82 WDR83 WDR91 WDTC1 WHAMM WIPF1
WIPF2 WIPI2 WIZ WNT10A WNT5A WNT5B WRAP53 WRN WRNIP1 WSB1 WWOX WWP1 WWP2 XKR5 XPA XPO4 XPO5 XPO6 XPO7 XPOT XRCC1 XRCC2 XRCC3 XRCC5 XTBD1
XYLT2 YAE1 YAE1-DT YAF2 YAP1 YAP1-DT YARS1 YBX1 YBX2 YDJC YEATS2 YIF1A YIPF2 YJU2B YKT6 YLPM1 YOD1 YPEL1 YPEL2 YTHDF1 YTHDF3 YWHAB YWHAE YWHAG YWHAH
YWHAQ YWHAQP5 YY1 Y_RNA Z93241.1 Z94721.1 Z99572.1 ZBED4 ZBED5 ZBED5-AS1 ZBTB1 ZBTB11 ZBTB12 ZBTB14 ZBTB18 ZBTB24 ZBTB25 ZBTB26 ZBTB34 ZBTB35 ZBTB37 ZBTB39 ZBTB44 ZBTB44-DT ZBTB45
ZBTB46 ZBTB48 ZBTB7A ZBTB7C ZC3H14 ZC3H15 ZC3H18 ZC3HAV1L ZCCHC14 ZCCHC2 ZCCHC4 ZCWPW1 ZCWPW2 ZDHHC12 ZDHHC14 ZDHHC16 ZDHHC23 ZDHHC5 ZDHHC6 ZDHHC8 ZDHHC8BP ZEB1 ZEB1-AS1 ZER1 ZFAND2B
ZFAND3 ZFAND3-DT ZFAND5 ZFAND6 ZFC3H1 ZFP1 ZFP64 ZFP69B ZFP82 ZFPL1 ZFYVE21 ZFYVE9 ZHX1 ZHX1-C8orf76 ZHX3 ZKSCAN2 ZMAT3 ZMIZ2 ZMYND10 ZMYND11 ZMYND12 ZMYND15 ZMYND19 ZNF107 ZNF12
ZNF142 ZNF143 ZNF143-AS1 ZNF174 ZNF18 ZNF184 ZNF19 ZNF212 ZNF213 ZNF213-AS1 ZNF22-AS1 ZNF23 ZNF232 ZNF232-AS1 ZNF236-DT ZNF250 ZNF26 ZNF260 ZNF276 ZNF280B ZNF280D ZNF287 ZNF3 ZNF304 ZNF316
ZNF319 ZNF32 ZNF329 ZNF331 ZNF333 ZNF337 ZNF346 ZNF354A ZNF354B ZNF354C ZNF362 ZNF384 ZNF385A ZNF395 ZNF398 ZNF410 ZNF419 ZNF420 ZNF425 ZNF436 ZNF436-AS1 ZNF438 ZNF446 ZNF467 ZNF473
ZNF483 ZNF487 ZNF500 ZNF511 ZNF511-PRAP1 ZNF512B ZNF513 ZNF514 ZNF516 ZNF516-DT ZNF517 ZNF518A ZNF518B ZNF521 ZNF524 ZNF527 ZNF554 ZNF555 ZNF558 ZNF559 ZNF559-ZNF177 ZNF574 ZNF575 ZNF579 ZNF580
ZNF581 ZNF589 ZNF592 ZNF594 ZNF594-DT ZNF606 ZNF606-AS1 ZNF609 ZNF618 ZNF623 ZNF627 ZNF639 ZNF641 ZNF644 ZNF646 ZNF652 ZNF652-AS1 ZNF655 ZNF664 ZNF668 ZNF669 ZNF672 ZNF692 ZNF692-DT ZNF696
ZNF7 ZNF70 ZNF703 ZNF710 ZNF74 ZNF746 ZNF747 ZNF747-DT ZNF76 ZNF764 ZNF768 ZNF77 ZNF771 ZNF782 ZNF783 ZNF786 ZNF821 ZNF83 ZNF839 ZNF852 ZNF860 ZNHIT3 ZNRF1 ZNRF2 ZNRF3
ZP3 ZRANB3 ZSCAN16-AS1 ZSCAN18 ZSCAN29 ZSCAN32 ZSCAN5A ZSCAN5A-AS1 ZSWIM3 ZSWIM4 ZSWIM5 ZSWIM7 ZSWIM8 ZWINT ZXDC ZYG11B ZYX ZZZ3
